# 18221535-Table2

Organism: Homo sapiens
Source: Harmonizome dataset GeneSigDB Published Gene Signatures
Set type: PubMedID
Association: gene-PubMedID associations by PubMedID of publication reporting gene signature
Measurement: association by data aggregation

Genes (37):
- ADH1B (alcohol dehydrogenase 1B (class I), beta polypeptide)
- ADH1C (alcohol dehydrogenase 1C (class I), gamma polypeptide)
- ADH6 (alcohol dehydrogenase 6 (class V))
- BMP2 (bone morphogenetic protein 2)
- CEBPA (CCAAT enhancer binding protein alpha)
- CYP2A6 (cytochrome P450 family 2 subfamily A member 6)
- CYP2B6 (cytochrome P450 family 2 subfamily B member 6)
- CYP2C19 (cytochrome P450 family 2 subfamily C member 19)
- CYP3A4 (cytochrome P450 family 3 subfamily A member 4)
- CYP3A5 (cytochrome P450 family 3 subfamily A member 5)
- CYP4F3 (cytochrome P450 family 4 subfamily F member 3)
- CYP7B1 (cytochrome P450 family 7 subfamily B member 1)
- EGR1 (early growth response 1)
- HLF (HLF transcription factor, PAR bZIP family member)
- IFI16 (interferon gamma inducible protein 16)
- IGFBP1 (insulin like growth factor binding protein 1)
- IL6R (interleukin 6 receptor)
- IRF3 (interferon regulatory factor 3)
- MEF2C (myocyte enhancer factor 2C)
- MEF2D (myocyte enhancer factor 2D)
- MME (membrane metalloendopeptidase)
- MMP3 (matrix metallopeptidase 3)
- OAS1 (2'-5'-oligoadenylate synthetase 1)
- PDGFB (platelet derived growth factor subunit B)
- PPARA (peroxisome proliferator activated receptor alpha)
- PPARD (peroxisome proliferator activated receptor delta)
- RARA (retinoic acid receptor alpha)
- RXRA (retinoid X receptor alpha)
- RXRB (retinoid X receptor beta)
- SERPINA1 (serpin family A member 1)
- SERPINA4 (serpin family A member 4)
- SERPINF2 (serpin family F member 2)
- SLC27A3 (solute carrier family 27 member 3)
- SMARCA2 (SWI/SNF related BAF chromatin remodeling complex subunit ATPase 2)
- SMARCB1 (SWI/SNF related BAF chromatin remodeling complex subunit B1)
- STAT6 (signal transducer and activator of transcription 6)
- TGFBR2 (transforming growth factor beta receptor 2)

Study: PMID:18221535
Link: http://genesigdb.org/genesigdb/signaturedetail.jsp?signatureId=18221535-Table2
